microRNA set: SNX22
Species: Homo sapiens
Database: miEAA, NPInter precursor

microRNAs (6):
hsa-mir-107, hsa-mir-150, hsa-mir-181c, hsa-mir-181d, hsa-mir-194-2, hsa-mir-411
